Set: Dilated Lateral Ventricle MP:0000825
Species: Mus musculus
Database: Enrichr library MGI Mammalian Phenotype Level 4 2024
Set type: genes associated with a phenotype
Resource: http://www.informatics.jax.org/

Genes (61):
- Arhgap5 (Rho GTPase activating protein 5)
- Atat1 (alpha tubulin acetyltransferase 1)
- Bbs1 (Bardet-Biedl syndrome 1)
- Ccdc39 (coiled-coil domain containing 39)
- Ccdc85c (coiled-coil domain containing 85C)
- Cdk5r1 (cyclin dependent kinase 5, regulatory subunit 1)
- Celsr2 (cadherin, EGF LAG seven-pass G-type receptor 2)
- Cep55 (centrosomal protein 55)
- Cetn2 (centrin 2)
- Cfap43 (cilia and flagella associated protein 43)
- Chd7 (chromodomain helicase DNA binding protein 7)
- Col18a1 (collagen, type XVIII, alpha 1)
- Dag1 (dystroglycan 1)
- Dhcr7 (7-dehydrocholesterol reductase)
- Dlg5 (discs large MAGUK scaffold protein 5)
- E2f5 (E2F transcription factor 5)
- Eml1 (echinoderm microtubule associated protein like 1)
- Fkrp (fukutin related protein)
- Foxc1 (forkhead box C1)
- Foxj1 (forkhead box J1)
- Fzd3 (frizzled class receptor 3)
- Gdf7 (growth differentiation factor 7)
- Gmnc (geminin coiled-coil domain containing)
- Hsf1 (heat shock factor 1)
- Hsf2 (heat shock factor 2)
- Htt (huntingtin)
- Hydin (HYDIN, axonemal central pair apparatus protein)
- Jam3 (junction adhesion molecule 3)
- Kif6 (kinesin family member 6)
- L1cam (L1 cell adhesion molecule)
- Lbr (lamin B receptor)
- Llgl1 (LLGL1 scribble cell polarity complex component)
- Mapk8ip3 (mitogen-activated protein kinase 8 interacting protein 3)
- Mboat7 (membrane bound O-acyltransferase domain containing 7)
- Mcidas (multiciliate differentiation and DNA synthesis associated cell cycle protein)
- Mdm4 (MDM4 regulator of p53)
- Msi1 (musashi RNA-binding protein 1)
- Mycbp2 (MYC binding protein 2, E3 ubiquitin protein ligase)
- Myh10 (myosin, heavy polypeptide 10, non-muscle)
- Myo9a (myosin IXa)
- Napa (N-ethylmaleimide sensitive fusion protein attachment protein alpha)
- Ncald (neurocalcin delta)
- Nek1 (NIMA (never in mitosis gene a)-related expressed kinase 1)
- Nfia (nuclear factor I/A)
- Nfix (nuclear factor I/X)
- Nme7 (NME/NM23 family member 7)
- Nosip (nitric oxide synthase interacting protein)
- Opa1 (OPA1, mitochondrial dynamin like GTPase)
- Ophn1 (oligophrenin 1)
- Pomgnt1 (protein O-linked mannose beta 1,2-N-acetylglucosaminyltransferase)
- Ppard (peroxisome proliferator activator receptor delta)
- Pkd1 (polycystin 1, transient receptor potential channel interacting)
- Psen1 (presenilin 1)
- Smarcb1 (SWI/SNF related BAF chromatin remodeling complex subunit B1)
- Spag6 (sperm associated antigen 6)
- Ssr2 (signal sequence receptor, beta)
- Tal2 (T cell acute lymphocytic leukemia 2)
- Trp73 (transformation related protein 73)
- Ulk4 (unc-51-like kinase 4)
- Zfp423 (zinc finger protein 423)
- Zic5 (zinc finger protein of the cerebellum 5)
